microRNA set: RARRES3
Species: Homo sapiens
Database: miEAA, miRTarBase mature

microRNAs (1):
hsa-miR-30e-3p
